GO term: sodium ion binding
Species: Rattus norvegicus
Database: Gene Ontology annotations
Description: Binding to a sodium ion (Na+).
Identifier: GO:0031402
Synonyms: Na+ ion binding
Parent terms: is a alkali metal ion binding
Aspect: molecular function
Evidence codes: IDA direct assay; IEA electronic annotation; IMP mutant phenotype; ISO sequence orthology; ISS sequence or structural similarity

Genes annotated directly (8):
- Amelx (amelogenin, X-linked): enables, IEA; ISO
- Atp1a1 (ATPase Na+/K+ transporting subunit alpha 1): enables, IDA PMID:16269407; IMP PMID:18075585; ISO
- Atp1a2 (ATPase Na+/K+ transporting subunit alpha 2): enables, IEA; ISO
- Capn3 (calpain 3): enables, ISS; ISO
- Scn8a (sodium voltage-gated channel alpha subunit 8): enables, ISO
- Slc34a2 (solute carrier family 34 member 2): enables, ISO
- Slc6a4 (solute carrier family 6 member 4): enables, ISS; IEA; ISO
- Tdg (thymine-DNA glycosylase): enables, ISO

Complexes and other annotated entities (1):
- Amiloride-sensitive sodium channel complex, alpha-beta-gamma: enables, IDA PMID:17562820
